GO term: acid phosphatase activity
Species: Gallus gallus
Database: Gene Ontology annotations
Description: Catalysis of the reaction: an orthophosphoric monoester + H2O = an alcohol + phosphate, with an acid pH optimum.
Identifier: GO:0003993
Parent terms: is a phosphatase activity
Aspect: molecular function
Evidence codes: IBA biological aspect of ancestor; IEA electronic annotation

Genes annotated directly (5):
- A0A8V0Z7J9: enables, IEA; IBA
- ACP1 (acid phosphatase 1, soluble): enables, IEA
- ACP2 (acid phosphatase 2, lysosomal): enables, IEA; IBA
- ACP5 (acid phosphatase 5, tartrate resistant): enables, IEA
- ACPP (acid phosphatase, prostate): enables, IEA; IBA
